Organism: Homo sapiens
Source: Harmonizome dataset TargetScan Predicted Nonconserved microRNA Targets
Set type: microRNA
Association: target gene-microRNA associations predicted using nonconserved miRNA seed sequences
Measurement: association by computational motif search

Genes (446):
MYL1, NEXMIF, REV1, N4BP2L1, DHRS12, PMS2, ADAMTS9, ELMO1, NME4, ZNF568, SLC15A5, EPHX3, MAGEC1, NUGGC, PDE3A, PHYKPL, MAMLD1, TAF2, POU2F1, ZNF565, VGLL1, ZNF624, RCAN3, ST6GALNAC3, GPBP1L1,
PACSIN3, CNPY1, FEZF1, USP1, AIPL1, MPV17L2, SNAI2, MOB3C, SLC10A2, RRM2, CDC20B, DIABLO, ANKRD39, CASS4, LEPROT, P2RY14, BPY2C, BPY2B, FHL2, DST, DDX24, ITPRIPL2, ACP1, C16orf95, CES2,
NBEA, TBX15, NPFF, ADIPOR1, CORO1A, POU2F2, BPY2, ZDHHC11, VPS35L, SLC47A1, PSMF1, ITPRID1, LOC100507462, FKRP, EDNRA, ZNF365, GRHPR, GDF2, BTN2A1, HDAC11, ATCAY, NIN, CPAMD8, ZXDB, CAMK1G,
TBC1D22B, UCP3, TBL2, TLX2, FLNC, CIMIP1, GBP6, DIDO1, SHC3, SZRD1, PAPPA, STEAP2, KLF8, SRRM2, NDNF, NFKB2, DYNLL1, CA5B, MTRNR2L1, SEC14L4, CYP2S1, GPATCH2, PCP4L1, CACNA1A, HS3ST4,
PRR3, CD177, TOX2, DEPDC5, ASPHD1, PITPNM1, TMX2, RASGEF1A, TFDP2, ARPIN, SENP1, SMO, FAM111A, TAT, KRT74, ARPC4-TTLL3, STRN, MPI, BTN2A2, GIT2, FAM163A, FAM234A, GPR153, FBXL12, COL4A2,
DPYSL2, SCN2B, LRRTM4, SPOUT1, CABIN1, TRIM47, RAB24, SCD5, GLIS3, DHRSX, MUC4, PLEKHH3, WNT7A, ZNF662, CD8B, INA, SHOX, CLEC4E, PSME3, SLC12A8, ADORA3, LZTR1, FBXO36, PLAA, AQP9,
NTSR1, SERPINB9, PRSS53, TAF5L, PRAF2, PIP, PDZD4, MAP4, CRACD, HEPN1, ZNF234, OGDH, MFAP4, TCL1B, FIMP1, TMEM8B, CNKSR2, UBE2Q1, RORC, KCNJ16, CTSD, MGMT, SLC11A2, CAPN10, SCYL1,
XYLT2, SH3RF3, DHFR2, CHST3, ITGA11, CCDC40, PTPN23, PAXBP1, PRKDC, KLHDC7B, ZC3H4, SGCG, TM7SF2, PEF1, SLC27A1, DHFR, CHD2, DTNA, TAPBP, SH3BGR, CARD6, BTN3A1, MOXD1, ANKRD24, PRELP,
ZNF461, CDSN, NTNG1, ADAM7, SIRT2, ZKSCAN7, DUSP18, PLEKHA6, SLC30A5, FOXK1, BICDL1, SLC16A4, NT5E, CHST2, CREB3L3, RTN4IP1, TBX5, HSPA12B, CASQ2, TMPRSS3, TJP2, TGFBR3, FTO, DCDC1, SLC22A31,
TRIM46, CASZ1, MUC6, HCN4, TRIM16, TP63, SAPCD2, ZNF398, TENM3, GPAM, MAGEA11, C1orf174, SYN2, SLC49A4, FRZB, ARHGAP29, AP2A2, PRPF19, LRRC32, KCNH2, GRAMD1C, NSD2, SOCS7, LYRM4, FLRT2,
CD1D, SLC26A9, MAP6D1, RHBDF2, FBXL7, CCNC, PRSS57, UBR2, ZNF821, NCOA2, FGFRL1, REPS1, CAPNS1, FAM43A, EIF3A, PFAS, XKRX, UNC13A, ASB4, TMEM43, UVRAG, RSPH4A, MAP6, YAP1, PDK2,
RTEL1, LRTM2, PRDM1, TTLL3, TRIM16L, NCK2, ARRDC3, C3orf18, YJU2B, NFASC, UCK1, SS18, QTGAL, NUDT19, APBB2, SPECC1, EMC10, LINC02693, TSN, HES2, NCKIPSD, MAPRE3, EHD2, SREK1, RBL2,
NEU3, RASGEF1C, TRABD2B, C10orf71, GPR132, MICB, SAMHD1, SPOCK1, TRAF7, LMF1, UCHL1, ELANE, TCL1A, TBC1D26, TNNT2, PHYHIP, CAVIN4, SACK1C, TNFRSF14, STMN3, FAM163B, SYT5, AKAP8, ALPI, MAP1LC3B,
PSME4, GSDME, SHLD1, FCN1, C11orf96, SHISA9, DPPA4, APLP1, TRARG1, PCDH7, RUSF1, FAM120AOS, DNAH5, PKIG, FBXL20, NRBF2, NKIRAS2, REEP6, DEDD, AQP1, KIF17, GRM4, SERF1A, HAUS3, RAB11FIP5,
SPRYD7, TMEM95, SERF1B, CUX2, ABCB5, OCLN, ALOX5, CDS1, CCDC125, ADA2, ONECUT2, RBM15B, ZSCAN2, TES, TSTD2, REEP5, C1GALT1, ACVR1B, COL4A1, LIMS2, UGGT1, PDZD2, SERTAD2, ZNF280B, ACTN4,
PTPRB, CT45A2, CT45A3, CT45A6, P3H2, AGFG2, RHD, KRT222, MYL9, SNTG1, SMC5, SYNGR1, XPNPEP3, TXNDC15, STX2, DGKA, SP110, CACNG1, SLC25A45, CT45A1, LRP1, HUS1, KDM4B, CT45A5, ELOA2,
IGF2BP2, FAM32A, PFKM, PPARD, SOS1, FOSB, ADAP1, INMT, INSL3, LYRM9, TGM3, LMTK2, ENTPD8, MED29, DCC, AMFR, LIN28B, MYO18B, FNBP1, LARP6, P4HB, MXD4, MRPS34, CARD9, PTBP1,
DLG3, IDI1, SRL, KCNMB2, RET, ANKRD13A, CCR9, EPB41L1, RHPN1, STAG1, SIRT5, ADAM11, MED14, MRPS16, CENPP, TUBA8, CDC14A, CCDC102A, CCNG1, GARIN6, SYT2

Set: hsa-miR-4455
Link: http://www.targetscan.org/cgi-bin/targetscan/vert_70/targetscan.cgi?mirg=hsa-miR-4455
